Candidatus Blochmanniella floridana: curated Gene Ontology annotations
Source: UniProt-GOA
Evidence codes: ISS sequence or structural similarity

23S rRNA pseudouridine(1911/1915/1917) synthase activity (molecular function, GO:0160140)
- rluD (Ribosomal large subunit pseudouridine synthase D): enables, ISS

transaldolase activity (molecular function, GO:0004801)
- tal (Transaldolase): enables, ISS

cytoplasm (cellular component, GO:0005737)
- rluD: located in, ISS
